Organism: Homo sapiens
Source: Enrichr library Rare Diseases AutoRIF ARCHS4 Predictions
Set type: genes associated with a disease
Resource: https://amp.pharm.mssm.edu/geneshot/

Genes (200):
ABTB1, AC018755.18, ACVR2B, ADAM8, ADGRE3, ADGRE5, ADGRG3, AGPAT1, ALPL, APOBEC3A, APOBR, AQP9, ARAP3, ARHGAP19, ARID3B, ARRB2, ASAP1, ATG16L2, BAG6, BBC3, BOD1, C10orf105, C5AR1, CBX1, CBX2,
CCNA2, CCNJL, CCR3, CDA, CDC25A, CDCA2, CEACAM3, CFP, CHD7, CHST15, CLEC4E, CNOT3, COL2A1, CPPED1, CSF2RB, CSF3R, CXCR1, CXCR2, CYP4F3, DCAF15, DHFR, DHX34, DLGAP5, DYSF, EVI2B,
FAM157A, FAM53C, FCGR3B, FFAR2, FKBP8, FLOT2, FPR1, FPR2, FRAT1, FRAT2, FZD2, GCA, GLT1D1, H3-3A, HBA2, HCAR2, HCAR3, HCG27, HCK, HIP1, HLA-C, HNRNPA1, HRH2, IFITM2, IGF2BP1,
IL1R2, ITGAX, KDM6B, KHDRBS1, KHSRP, KIF20A, KIF2C, KIF4A, KPNB1, LFNG, LGR4, LILRA1, LILRA2, LILRA6, LILRB3, LITAF, LLNLF-173C4.2, LMNB1, LPAR2, LRRC25, MAML1, MARCKSL1, MBD6, MBOAT7, MDC1,
MDK, MED25, MEFV, MIDN, MMP25, MNDA, MSL1, MSRB1, MXD1, MYO1F, NADK, NAMPT, NBEAL2, NCAPH, NCF1, NCF1B, NCF2, NFAM1, NLRP12, NT5DC2, NUAK2, P2RY13, PBX2, PCBP1, PHC2,
PHF13, PHF21A, PHOSPHO1, PLEKHG3, PLK1, PRMT2IP, PROK2, PTAFR, PTBP1, R3HDM4, RARA, RASGRP4, RCOR1, RCOR2, RGS14, RGS2, RNF44, RORB, RP11-206L10.2, RP11-34P13.15, RP4-669L17.8, RXRA, SALL1, SALL2, SEC14L1,
SECTM1, SF3A1, SFRP2, SHISA5, SIGLEC14, SIGLEC5, SIRPB1, SIRPB2, SLC12A9, SLC19A1, SLC45A4, SLC6A6, SMAP2, SMARCD1, SMO, SNX25, SOX21, SP1, SP8, SPI1, SSRP1, STK40, STX3, TACC3, TBL1X,
TCF3, TEAD2, TECPR2, TICRR, TIMELESS, TLE3, TLR8, TLR9, TNFRSF10C, TOMM70, TRAPPC14, TREM1, TREML2, TREML3P, TREML4, UBE2R2, UBN1, VASP, VNN2, VSIR, WAS, XKR8, XPO6, ZDHHC18, ZNF618

Gene set: Oculofaciocardiodental syndrome
